Cell Reprogramming
Homo sapiens, miEAA, TAM Function precursor

microRNAs (8):
- hsa-mir-302d
- hsa-mir-369
- hsa-mir-367
- hsa-mir-302a
- hsa-mir-302e
- hsa-mir-302c
- hsa-mir-302b
- hsa-mir-302f
